mRNA cap methyltransferase complex
Homo sapiens, Enrichr library Jensen COMPARTMENTS

Set type: proteins located in a subcellular compartment
Resource: http://compartments.jensenlab.org/

Genes (29):
- AGXT (alanine--glyoxylate aminotransferase)
- POLR2M (RNA polymerase II subunit M)
- TCEA3 (transcription elongation factor A3)
- SUPT5H (SPT5 homolog, DSIF elongation factor subunit)
- MYC (MYC proto-oncogene, bHLH transcription factor)
- LEMD3 (LEM domain containing 3)
- JAG2 (jagged canonical Notch ligand 2)
- RNMT (RNA guanine-7 methyltransferase)
- CDC34 (cell division cycle 34, ubiquitin conjugating enzyme)
- EIF4E (eukaryotic translation initiation factor 4E)
- POLI (DNA polymerase iota)
- SUPT6H (SPT6 homolog, histone chaperone and transcription elongation factor)
- TCEA1 (transcription elongation factor A1)
- ASZ1 (ankyrin repeat, SAM and basic leucine zipper domain containing 1)
- PPP5C (protein phosphatase 5 catalytic subunit)
- TCEA2 (transcription elongation factor A2)
- CCNB1 (cyclin B1)
- BHLHE22 (basic helix-loop-helix family member e22)
- SH2D3A (SH2 domain containing 3A)
- 45S
- RNGTT (RNA guanylyltransferase and 5'-phosphatase)
- NUP210 (nucleoporin 210)
- EIF4G1 (eukaryotic translation initiation factor 4 gamma 1)
- SNUPN (snurportin 1)
- CDK9 (cyclin dependent kinase 9)
- RAF1 (Raf-1 proto-oncogene, serine/threonine kinase)
- NUTF2 (nuclear transport factor 2)
- RPS5 (ribosomal protein S5)
- SUPT4H1 (SPT4 homolog, DSIF elongation factor subunit)
